Exhausted T(Tex) Cell Liver Human
Homo sapiens, Enrichr library CellMarker 2024

Set type: marker genes of a cell type
Resource: http://bio-bigdata.hrbmu.edu.cn/CellMarker/

Genes (13):
- TOP2A (DNA topoisomerase II alpha)
- TIGIT (T cell immunoreceptor with Ig and ITIM domains)
- LAG3 (lymphocyte activating 3)
- CD8A (CD8 subunit alpha)
- PCLAF (PCNA clamp associated factor)
- UBE2C (ubiquitin conjugating enzyme E2 C)
- CHI3L2 (chitinase 3 like 2)
- PDCD1LG2 (programmed cell death 1 ligand 2)
- MKI67 (marker of proliferation Ki-67)
- PI3 (peptidase inhibitor 3)
- TYMS (thymidylate synthetase)
- HMMR (hyaluronan mediated motility receptor)
- CD38 (CD38 molecule)
